phosphatidylserine acyl-chain remodeling
Bos taurus, Gene Ontology annotations

Remodeling the acyl chains of phosphatidylserine, through sequential deacylation and re-acylation reactions, to generate phosphatidylserine containing different types of fatty acid acyl chains.

Identifier: GO:0036150
Synonyms: phosphatidyl-L-serine acyl-chain remodeling; phosphatidylserine acyl-chain remodelling
Parent terms: is a phosphatidylserine metabolic process
Aspect: biological process
Evidence codes: IEA electronic annotation; ISS sequence or structural similarity

Genes annotated directly (4):
- PLA2G2F (phospholipase A2 group IIF): involved in, IEA
- MBOAT1 (membrane bound O-acyltransferase domain containing 1): involved in, IEA
- MBOAT2 (membrane bound O-acyltransferase domain containing 2): involved in, IEA
- LPCAT3 (lysophosphatidylcholine acyltransferase 3): involved in, IEA; ISS
